RNA destabilization
Homo sapiens, Harmonizome dataset GO Biological Process Annotations 2025

Any process that decreases the stability of an RNA molecule, making it more vulnerable to degradative processes. (Gene Ontology, GO_0050779)

Link: http://amigo.geneontology.org/amigo/term/GO:0050779
Set type: biological process
Association: gene-biological process associations from curated gene annotations
Measurement: association by literature curation

Genes (24):
- RBM24 (RNA binding motif protein 24)
- NANOS3 (nanos C2HC-type zinc finger 3)
- LIN28B (lin-28 RNA binding posttranscriptional regulator B)
- ROCK1 (Rho associated coiled-coil containing protein kinase 1)
- CELF1 (CUGBP Elav-like family member 1)
- NANOS2 (nanos C2HC-type zinc finger 2)
- ROCK2 (Rho associated coiled-coil containing protein kinase 2)
- METTL3 (methyltransferase 3, N6-adenosine-methyltransferase complex catalytic subunit)
- FXR1 (FMR1 autosomal homolog 1)
- YTHDF3 (YTH N6-methyladenosine RNA binding protein F3)
- YTHDF1 (YTH N6-methyladenosine RNA binding protein F1)
- YTHDF2 (YTH N6-methyladenosine RNA binding protein F2)
- GIGYF2 (GRB10 interacting GYF protein 2)
- RIDA (reactive intermediate imine deaminase A)
- METTL14 (methyltransferase 14, N6-adenosine-methyltransferase non-catalytic subunit)
- FXR2 (FMR1 autosomal homolog 2)
- ALKBH5 (alkB homolog 5, RNA demethylase)
- DXO (decapping exoribonuclease)
- ZC3H18 (zinc finger CCCH-type containing 18)
- MEX3D (mex-3 RNA binding family member D)
- PUM1 (pumilio RNA binding family member 1)
- FTO (FTO alpha-ketoglutarate dependent dioxygenase)
- NANOS1 (nanos C2HC-type zinc finger 1)
- METTL16 (methyltransferase 16, RNA N6-adenosine)
